Compound: HALOPROGIN
Species: Homo sapiens
Database: DGIdb

Targets (4):
- AR (androgen receptor): DTC
- KAT2A (lysine acetyltransferase 2A): DTC
- GMNN (geminin DNA replication inhibitor): DTC
- VDR (vitamin D receptor): DTC
